# basal lamina

Organism: Caenorhabditis elegans
Source: WormEnrichr library Anatomy GeneRIF Predicted zscore
Set type: genes predicted for the term from their co-expression with genes already linked to it

Genes (200):
chts-1, inx-1, noah-2, attf-4, alg-1, C14B9.2, gldi-9, acy-3, lin-17, unc-53, B0198.3, F42C5.9, pan-1, snf-1, rga-9, atgp-1, inx-13, unc-73, K09F5.6, sma-9, ttyh-1, sem-4, gid-2, cfi-1, syg-1,
dep-1, dex-1, deb-1, nab-1, col-76, nid-1, cdh-3, arrd-25, uig-1, W03G11.4, unc-82, W05F2.4, aex-3, egl-19, T23F2.2, ddr-1, ZK287.1, rig-1, sup-12, ptp-1, osg-1, Y64G10A.7, F46H5.4, scd-1, lin-59,
C11E4.6, Y67D8C.9, F14B8.5, ltd-1, F54D1.6, hum-4, unc-36, T28D6.4, dys-1, tag-278, F53B3.5, mig-6, ldb-1, mig-10, frm-5.1, vab-10, C06B8.7, fln-2, rpm-1, unc-70, blmp-1, dlg-1, rsf-1, unc-6, sym-1,
gogo-1, F54E4.3, klc-2, slo-1, tmem-24, fasn-1, wrk-1, spv-1, tln-1, epi-1, wdr-62, tmc-2, W01C8.5, dre-1, F43B10.1, T13C2.3, T19C4.1, unc-83, jph-1, ajm-1, grdn-1, clc-8, spc-1, prmn-1, mig-15,
unc-115, cdh-1, ncam-1, ddr-2, lin-14, unc-112, unc-44, sup-37, efn-2, plx-2, mrp-1, soc-2, syd-1, hlb-1, set-30, pat-4, F33G12.6, ephx-1, cdh-9, frm-3, ptp-3, rrc-1, zag-1, Y75B8A.6, R03H10.2,
inx-5, sax-3, magi-1, let-2, ebax-1, T04B8.5, tsp-14, fhod-1, nsy-4, tns-1, dip-2, F11D5.1, W06H8.6, dnbp-1, frm-2, ZC190.4, bicd-1, sdpn-1, egl-15, myrf-2, toca-1, fmil-1, exc-7, ptrn-1, set-19,
hum-6, unc-68, shn-1, zoo-1, cutl-28, zfh-2, nlr-1, egl-30, atf-2, lam-2, let-805, gly-6, C02B10.3, ttbk-7, syg-2, syd-2, igcm-1, ttx-1, jac-1, apa-2, clec-78, lrch-1, ftt-2, asd-2, pat-2,
bam-2, F10G8.8, hbl-1, ncx-3, cdh-5, rgl-1, madd-2, noah-1, apl-1, exc-5, rig-3, F25F8.1, frm-7, jmjd-3.1, Y39G10AR.11, fdgt-1, eps-8, crb-1, egl-44, klp-3, clc-6, vab-3, nhr-3, sorb-1, F21C10.7
